# Congenital Hepatic Fibrosis

Organism: Rattus norvegicus
Source: Rat Genome Database disease ontology annotations
Evidence codes: IEP expression pattern; ISO sequence orthology

A congenital disorder usually inherited in an autosomal recessive pattern. It affects the hepatobiliary system and the kidneys. It is characterized by liver fibrosis, portal hypertension, and renal cysts. (NCI)

Genes annotated directly (5):
- Sox5 (SRY-box transcription factor 5): ISO from ClinVar
- Ttc21b (tetratricopeptide repeat domain 21B): ISO from ClinVar PMID:25741868
- Ifnl3 (interferon, lambda 3): ISO from CTD PMID:28394349
- Ace (angiotensin I converting enzyme): IEP PMID:20400910
- Pkhd1 (PKHD1 ciliary IPT domain containing fibrocystin/polyductin): ISO from ClinVar PMID:16133180; ISO PMID:30507656; ISO PMID:30600684

Identifier: DOID:9006697
Synonyms: Congenital Fibrose Liver
Parent terms: is a liver cirrhosis; is a genetic disease
